Gene set: SIN3A_H1-hESC_hg19_3 (part 2 of 4)
Species: Homo sapiens
Database: Harmonizome dataset ENCODE Transcription Factor Binding Site Profiles
Set type: transcription factor binding site profile
Association: gene-transcription factor binding site profile associations by binding of transcription factor near transcription start site of gene in cell line
Measurement: transcription factor DNA-binding by ChIP-seq

Genes, continued:
CTTNBP2NL, CTU1, CTU2, CTXN1, CTXN2, CUEDC1, CUEDC2, CUL1, CUL2, CUL3, CUL4A, CUL5, CUL7, CUL9, CUTA, CUTC, CUX1, CUX2, CUZD1, CWC15, CWC22, CWC25, CWC27, CWF19L1, CWF19L2,
CWH43, CX3CL1, CXADR, CXCL1, CXCL12, CXCL14, CXCL16, CXCL2, CXCL3, CXCL5, CXCL6, CXCR4, CXorf38, CXorf58, CXXC1, CXXC4, CXXC5, CYB561, CYB561A3, CYB561D1, CYB561D2, CYB5A, CYB5B, CYB5D1, CYB5D2,
CYB5R1, CYB5R2, CYB5R3, CYB5R4, CYB5R5, CYBA, CYBC1, CYBRD1, CYC1, CYCS, CYFIP1, CYFIP2, CYGB, CYLD, CYP1A1, CYP1B1, CYP20A1, CYP24A1, CYP26A1, CYP26B1, CYP26C1, CYP27A1, CYP27B1, CYP2A13, CYP2R1,
CYP2S1, CYP2U1, CYP39A1, CYP46A1, CYP4V2, CYP4X1, CYP51A1, CYP7B1, CYREN, CYRIA, CYRIB, CYS1, CYSRT1, CYSTM1, CYTH1, CYTH2, CYTH3, CYTL1, CYYR1, CZIB, D2HGDH, DAAM1, DAAM2, DAB1, DAB2,
DACH1, DACH2, DACT1, DACT2, DACT3, DAD1, DAG1, DAGLB, DALRD3, DANCR, DAP, DAP3, DAPK1, DAPK2, DAPK3, DARS1, DARS2, DAW1, DAZAP1, DAZAP2, DBF4, DBF4B, DBI, DBIL5P, DBN1,
DBNDD2, DBNL, DBP, DBR1, DBT, DBX1, DBX2, DCAF10, DCAF11, DCAF12, DCAF13, DCAF15, DCAF16, DCAF17, DCAF4, DCAF5, DCAF6, DCAF7, DCAF8, DCAKD, DCBLD1, DCBLD2, DCC, DCDC1, DCHS1,
DCHS2, DCK, DCLK1, DCLK2, DCLRE1A, DCLRE1B, DCLRE1C, DCP1A, DCP1B, DCP2, DCPH1, DCPS, DCTD, DCTN1, DCTN2, DCTN3, DCTN4, DCTN5, DCTN6, DCTPP1, DCUN1D1, DCUN1D2, DCUN1D3, DCUN1D4, DCUN1D5,
DCXR, DDA1, DDAH1, DDAH2, DDB1, DDB2, DDHD1, DDHD2, DDI2, DDIAS, DDIT3, DDIT4, DDIT4L, DDN, DDOST, DDRGK1, DDX1, DDX10, DDX11, DDX12P, DDX18, DDX19A, DDX19B, DDX20, DDX21,
DDX23, DDX24, DDX25, DDX27, DDX28, DDX31, DDX39A, DDX39B, DDX3X, DDX41, DDX42, DDX46, DDX47, DDX49, DDX5, DDX50, DDX51, DDX52, DDX54, DDX55, DDX56, DDX59, DDX6, DDX60, DDX60L,
DEAF1, DECR1, DECR2, DEDD, DEDD2, DEF6, DEGS1, DEGS2, DEK, DELE1, DEMA1, DENND10, DENND10P1, DENND11, DENND1A, DENND1B, DENND2C, DENND3, DENND4A, DENND4B, DENND5A, DENND5B, DENND6A, DENND6B, DENR,
DEPDC1, DEPDC1B, DEPDC4, DEPDC5, DEPDC7, DEPP1, DEPTOR, DERA, DERL1, DERL2, DERL3, DES, DESI1, DESI2, DET1, DEUP1, DEXI, DFFA, DFFB, DGAT1, DGAT2, DGCR2, DGCR5, DGCR6, DGCR6L,
DGCR8, DGKA, DGKD, DGKE, DGKG, DGKH, DGKI, DGKK, DGKQ, DGKZ, DGLUCY, DGUOK, DHCR24, DHCR7, DHDDS, DHDH, DHFR, DHFR2, DHH, DHODH, DHPS, DHRS1, DHRS11, DHRS12, DHRS13,
DHRS3, DHRS4, DHRS4-AS1, DHRS4L1, DHRS7, DHRS7B, DHRSX, DHTKD1, DHX15, DHX29, DHX30, DHX32, DHX33, DHX34, DHX35, DHX36, DHX37, DHX38, DHX40, DHX57, DHX8, DHX9, DIABLO, DIAPH1, DIAPH2,
DIAPH3, DICER1, DICER1-AS1, DIDO1, DIMT1, DIP2A, DIP2B, DIP2C, DIPK1A, DIPK1B, DIPK1C, DIPK2A, DIRAS1, DIRAS2, DIRAS3, DIRC3, DIS3, DIS3L, DIS3L2, DISC1, DISP1, DISP2, DISP3, DIXDC1, DKC1,
DKFZP434A062, DKFZP434J0226, DKK1, DKK2, DKK3, DKKL1, DLAT, DLD, DLEC1, DLEU1, DLEU2, DLEU7, DLG1, DLG2, DLG4, DLG5, DLGAP1, DLGAP5, DLK1, DLK2, DLL1, DLL3, DLL4, DLST, DLX1,
DLX2, DLX3, DLX4, DLX5, DLX6, DMAC2, DMAC2L, DMAP1, DMC1, DMKN, DMRT1, DMRT2, DMRT3, DMRTA1, DMRTA2, DMTF1, DMTN, DMWD, DMXL1, DMXL2, DNA2, DNAAF1, DNAAF11, DNAAF19, DNAAF2,
DNAAF3, DNAAF4-CCPG1, DNAAF5, DNAAF6, DNAAF8, DNAAF9, DNAH1, DNAH10, DNAH11, DNAH12, DNAH14, DNAH3, DNAH6, DNAH7, DNAH9, DNAI1, DNAI2, DNAI7, DNAJA1, DNAJA2, DNAJA3, DNAJB1, DNAJB11, DNAJB12, DNAJB13,
DNAJB14, DNAJB2, DNAJB4, DNAJB5, DNAJB6, DNAJB9, DNAJC1, DNAJC10, DNAJC11, DNAJC13, DNAJC14, DNAJC15, DNAJC16, DNAJC17, DNAJC18, DNAJC19, DNAJC2, DNAJC21, DNAJC22, DNAJC24, DNAJC25, DNAJC25-GNG10, DNAJC27, DNAJC27-AS1, DNAJC28,
DNAJC3, DNAJC30, DNAJC4, DNAJC5, DNAJC6, DNAJC7, DNAJC8, DNAJC9, DNAJC9-AS1, DNAL1, DNAL4, DNALI1, DNASE1, DNASE1L1, DNASE1L2, DNASE1L3, DNASE2, DNER, DNHD1, DNLZ, DNM1, DNM1L, DNM2, DNM3, DNM3OS,
DNMBP, DNMT1, DNMT3A, DNMT3B, DNPEP, DNPH1, DNTTIP1, DNTTIP2, DOC2A, DOC2B, DOC2GP, DOCK1, DOCK10, DOCK11, DOCK2, DOCK3, DOCK4, DOCK5, DOCK6, DOCK7, DOCK8, DOCK8-AS1, DOCK9, DOHH, DOK1,
DOK2, DOK4, DOK5, DOK6, DOLK, DOLPP1, DONSON, DOP1A, DORIP1, DOT1L, DPAGT1, DPCD, DPEP3, DPF1, DPF2, DPF3, DPH1, DPH2, DPH3, DPH5, DPH6, DPH7, DPM1, DPM2, DPM3,
DPP10, DPP3, DPP4, DPP6, DPP8, DPP9, DPPA4, DPY19L1, DPY19L2, DPY19L2P2, DPY19L2P3, DPY19L2P4, DPY19L3, DPY19L4, DPY30, DPYD, DPYSL2, DPYSL3, DPYSL4, DPYSL5, DR1, DRAM1, DRAM2, DRAP1, DRAXIN,
DRC1, DRC10, DRC12, DRC2, DRC3, DRC7, DRC8, DRC9, DRD1, DRD2, DRD3, DRD4, DRD5, DRG1, DRG2, DROSHA, DSC2, DSC3, DSCAM, DSCAML1, DSCC1, DSCR9, DSE, DSEL, DSG2,
DSN1, DSP, DSTN, DSTYK, DTD1, DTD2, DTL, DTNA, DTNB, DTNBP1, DTWD1, DTWD2, DTX1, DTX3, DTX3L, DTX4, DTYMK, DUOX1, DUOX2, DUOXA1, DUOXA2, DUS1L, DUS2, DUS3L, DUS4L,
DUSP1, DUSP10, DUSP11, DUSP12, DUSP13B, DUSP14, DUSP15, DUSP16, DUSP18, DUSP19, DUSP2, DUSP22, DUSP23, DUSP26, DUSP28, DUSP3, DUSP4, DUSP5, DUSP6, DUSP7, DUSP8, DUT, DVL1, DVL2, DVL3,
DXO, DYDC1, DYDC2, DYM, DYNC1H1, DYNC1I1, DYNC1I2, DYNC1LI1, DYNC1LI2, DYNC2H1, DYNC2LI1, DYNLL1, DYNLL2, DYNLRB1, DYNLRB2, DYNLT1, DYNLT3, DYRK1A, DYRK1B, DYRK2, DYRK3, DYSF, DZANK1, DZIP1, DZIP1L,
DZIP3, E2F1, E2F2, E2F3, E2F4, E2F5, E2F6, E2F7, E2F8, E4F1, EAF1, EAF2, EAPP, EARS2, EBAG9, EBF1, EBF2, EBF3, EBF4, EBI3, EBNA1BP2, EBP, EBPL, ECD, ECE1,
ECE2, ECEL1, ECEL1P2, ECH1, ECHDC1, ECHDC2, ECHDC3, ECI1, ECI2, ECPAS, ECRG4, ECSIT, ECT2L, EDA, EDA2R, EDARADD, EDC3, EDC4, EDEM1, EDEM2, EDEM3, EDF1, EDIL3, EDN1, EDNRA,
EDRF1, EEA1, EED, EEF1A1, EEF1A2, EEF1AKMT1, EEF1AKMT2, EEF1AKMT3, EEF1B2, EEF1D, EEF1DP3, EEF1E1, EEF1E1-BLOC1S5, EEF1G, EEF2, EEF2K, EEF2KMT, EEFSEC, EEIG1, EEIG2, EEPD1, EFCAB10, EFCAB11, EFCAB12, EFCAB13,
EFCAB14, EFCAB6, EFCAB7, EFCC1, EFEMP1, EFEMP2, EFHC1, EFHD1, EFHD2, EFL1, EFNA1, EFNA3, EFNA4, EFNA5, EFNB1, EFNB2, EFNB3, EFR3A, EFR3B, EFS, EFTUD2, EGFEM1P, EGFL6, EGFLAM, EGFR,
EGLN2, EGLN3, EGR1, EGR2, EGR3, EGR4, EHBP1L1, EHD1, EHD2, EHD3, EHD4, EHMT1, EI24, EID1, EID2, EID2B, EID3, EIF1, EIF1AD, EIF1AX, EIF1B, EIF2A, EIF2AK1, EIF2AK2, EIF2AK3,
EIF2AK4, EIF2B1, EIF2B2, EIF2B3, EIF2B4, EIF2B5, EIF2D, EIF2S1, EIF2S2, EIF2S3, EIF3A, EIF3B, EIF3D, EIF3E, EIF3F, EIF3G, EIF3H, EIF3I, EIF3J, EIF3K, EIF3L, EIF3M, EIF4A1, EIF4A2, EIF4A3,
EIF4B, EIF4E, EIF4E1B, EIF4E2, EIF4E3, EIF4EBP1, EIF4EBP2, EIF4EBP3, EIF4ENIF1, EIF4G1, EIF4G2, EIF4G3, EIF4H, EIF5, EIF5A, EIF5A2, EIF5B, EIF6, ELAC1, ELAC2, ELAPOR1, ELAPOR2, ELAVL1, ELAVL2, ELAVL3,
ELF3, ELF4, ELFN2, ELK1, ELK3, ELK4, ELL, ELL2, ELL3, ELMO1, ELMO2, ELMO3, ELMOD1, ELMOD2, ELMOD3, ELN, ELOF1, ELOVL1, ELOVL2, ELOVL3, ELOVL4, ELOVL5, ELOVL6, ELOVL7, ELP1,
ELP2, ELP3, ELP4, ELP5, ELP6, EMB, EMC1, EMC10, EMC2, EMC3, EMC4, EMC6, EMC7, EMC8, EMC9, EMCN, EMD, EME1, EME2, EMG1, EMID1, EMILIN2, EMILIN3, EML1, EML2,
EML3, EML4, EML5, EML6, EMP2, EMSY, EMX1, EMX2, EMX2OS, EN1, EN2, ENAH, ENC1, ENDOD1, ENDOG, ENDOV, ENGASE, ENHO, ENKD1, ENKUR, ENO1, ENO1-AS1, ENO2, ENO4, ENOPH1,
ENOSF1, ENOX1, ENOX2, ENPP1, ENPP2, ENPP4, ENPP5, ENSA, ENTPD3, ENTPD3-AS1, ENTPD4, ENTPD5, ENTPD6, ENTPD7, ENTPD8, ENTREP1, ENTREP2, ENTREP3, ENY2, EOGT, EOLA1, EOLA2, EOMES, EP300, EP400,
EP400P1, EPAS1, EPB41, EPB41L2, EPB41L3, EPB41L4A, EPB41L4A-AS1, EPB41L4B, EPB41L5, EPC1, EPC2, EPCAM, EPCIP-AS1, EPDR1, EPG5, EPHA1, EPHA10, EPHA2, EPHA3, EPHA4, EPHA5, EPHA6, EPHA7, EPHA8, EPHB1,
EPHB2, EPHB3, EPHB4, EPHB6, EPHX1, EPHX2, EPHX3, EPHX4, EPM2A, EPM2AIP1, EPN1, EPN2, EPN3, EPOP, EPOR, EPRS1, EPS15, EPS15L1, EPS8, EPS8L1, EPS8L2, EPSTI1, ERAL1, ERAP1, ERBB2,
ERBB3, ERBB4, ERBIN, ERC1, ERC2, ERC2-IT1, ERCC1, ERCC2, ERCC3, ERCC4, ERCC5, ERCC6, ERCC6L, ERCC6L2, ERCC6L2-AS1, ERCC8, EREG, ERF, ERG, ERG28, ERGIC1, ERGIC2, ERGIC3, ERH, ERI1,
ERI2, ERI3, ERICH1, ERICH3, ERICH5, ERICH6, ERICH6B, ERLEC1, ERLIN1, ERLIN2, ERMAP, ERMARD, ERMP1, ERN1, ERO1A, ERO1B, ERP29, ERP44, ERRFI1, ERV3-1, ERVK13-1, ESAM, ESCO1, ESCO2, ESD,
ESF1, ESPL1, ESPN, ESR2, ESRG, ESRP1, ESRP2, ESRRA, ESRRG, ESS2, ESX1, ESYT1, ESYT2, ESYT3, ETAA1, ETF1, ETFA, ETFB, ETFDH, ETFRF1, ETHE1, ETNK1, ETNK2, ETNPPL, ETS1,
ETS2, ETV1, ETV2, ETV3, ETV4, ETV5, ETV6, ETV7, EVA1B, EVA1C, EVC, EVC2, EVI5L, EVX1, EVX2, EWSR1, EXD1, EXD2, EXD3, EXO1, EXO5, EXOC1, EXOC2, EXOC3, EXOC3-AS1,
EXOC3L4, EXOC4, EXOC5, EXOC6B, EXOC7, EXOC8, EXOG, EXOSC1, EXOSC10, EXOSC2, EXOSC3, EXOSC4, EXOSC5, EXOSC6, EXOSC7, EXOSC8, EXOSC9, EXPH5, EXT1, EXT2, EXTL1, EXTL2, EXTL3, EYA1, EYA2,
EYA3, EYA4, EZH1, EZH2, EZR, F10, F11R, F13A1, F2R, F2RL1, F3, FA2H, FAAH, FAAP100, FAAP24, FABP3, FABP5, FABP5P3, FABP6, FADD, FADS1, FADS2, FADS3, FAF1, FAF2,
FAH, FAHD1, FAHD2A, FAIM, FAIM2, FAM110A, FAM110B, FAM110C, FAM111A, FAM111B, FAM114A1, FAM114A2, FAM117A, FAM117B, FAM120A, FAM120A2P, FAM120AOS, FAM120B, FAM120C, FAM124A, FAM131A, FAM131B, FAM131C, FAM133A, FAM133B,
FAM135A, FAM135B, FAM13A, FAM13B, FAM13C, FAM149A, FAM149B1, FAM151B, FAM156A, FAM161A, FAM161B, FAM162A, FAM162B, FAM163A, FAM163B, FAM167A, FAM167B, FAM168A, FAM168B, FAM169A, FAM171A1, FAM171A2, FAM171B, FAM174A, FAM174B,
FAM174C, FAM177A1, FAM181B, FAM184B, FAM185A, FAM193B, FAM199X, FAM201A, FAM204A, FAM20A, FAM20B, FAM20C, FAM215A, FAM216A, FAM217B, FAM218A, FAM219A, FAM219B, FAM220A, FAM221A, FAM221B, FAM222A, FAM222B, FAM227B, FAM229B,
FAM234A, FAM234B, FAM241A, FAM241B, FAM24A, FAM32A, FAM3A, FAM3B, FAM3C, FAM43A, FAM43B, FAM47E, FAM47E-STBD1, FAM50A, FAM50B, FAM53A, FAM53B, FAM53C, FAM76A, FAM76B, FAM78A, FAM78B, FAM81A, FAM81B, FAM86B1,
FAM86C1P, FAM86C2P, FAM86DP, FAM86EP, FAM86FP, FAM86HP, FAM89A, FAM89B, FAM8A1, FAM91A1, FAN1, FANCA, FANCB, FANCC, FANCD2, FANCE, FANCF, FANCG, FANCI, FANCL, FANCM, FANK1, FAR1, FARP1, FARP2,
FARS2, FARSA, FARSB, FAS, FAS-AS1, FASN, FASTK, FASTKD1, FASTKD2, FASTKD3, FASTKD5, FAT1, FAT4, FAU, FAXC, FAXDC2, FBF1, FBH1, FBL, FBLIM1, FBLL1, FBLN1, FBLN5, FBLN7, FBN1,
FBN2, FBN3, FBP1, FBXL12, FBXL13, FBXL14, FBXL15, FBXL16, FBXL17, FBXL18, FBXL19, FBXL19-AS1, FBXL2, FBXL20, FBXL21P, FBXL3, FBXL4, FBXL5, FBXL6, FBXL7, FBXL8, FBXL9P, FBXO10, FBXO11, FBXO15,
FBXO16, FBXO17, FBXO2, FBXO21, FBXO22, FBXO24, FBXO25, FBXO27, FBXO28, FBXO3, FBXO30, FBXO31, FBXO32, FBXO33, FBXO34, FBXO36, FBXO38, FBXO39, FBXO4, FBXO40, FBXO41, FBXO42, FBXO43, FBXO44, FBXO45,
FBXO46, FBXO48, FBXO5, FBXO6, FBXO7, FBXO8, FBXO9, FBXW11, FBXW2, FBXW4, FBXW5, FBXW7, FBXW8, FBXW9, FCF1, FCGRT, FCHO1, FCHO2, FCHSD1, FCHSD2, FCSK, FDFT1, FDPS, FDX1, FDX2,
FDXACB1, FDXR, FECH, FEM1A, FEM1B, FEM1C, FEN1, FER, FER1L5, FERD3L, FERMT1, FERMT2, FERMT3, FERRY3, FES, FEV, FEZ1, FEZ2, FEZF1, FFAR4, FGD1, FGD4, FGD6, FGF1, FGF10,
FGF11, FGF12, FGF13, FGF14, FGF14-IT1, FGF17, FGF18, FGF19, FGF2, FGF20, FGF22, FGF3, FGF4, FGF5, FGF8, FGF9, FGFBP3, FGFR1, FGFR1OP2, FGFR2, FGFR3, FGFR4, FGFRL1, FGGY, FGR,
FH, FHAD1, FHIP1A, FHIP1B, FHIP2A, FHIP2B, FHIT, FHL1, FHL3, FHOD1, FHOD3, FIBCD1, FIBIN, FIBP, FICD, FIG4, FIGLA, FIGN, FIGNL1, FIMP1, FIP1L1, FIRRM, FIS1, FITM2, FIZ1,
FJX1, FKBP10, FKBP11, FKBP14, FKBP15, FKBP1A, FKBP1A-SDCBP2, FKBP1B, FKBP2, FKBP3, FKBP4, FKBP5, FKBP7, FKBP8, FKBP9, FKBPL, FKRP, FKTN, FLAD1, FLCN, FLI1, FLII, FLJ13224, FLJ16779, FLJ22184,
FLJ30679, FLJ33534, FLJ36777, FLJ37035, FLJ42351, FLJ44511, FLJ45079, FLNA, FLNB, FLNC, FLOT2, FLRT2, FLT1, FLT3, FLT3LG, FLVCR1, FLVCR1-DT, FLVCR2, FLYWCH1, FLYWCH2, FMC1, FMN2, FMNL1, FMNL2, FMNL3,
FMO4, FMO5, FMR1, FN1, FN3K, FN3KRP, FNBP1, FNBP1L, FNBP4, FNDC1, FNDC11, FNDC3A, FNDC3B, FNDC4, FNDC5, FNDC8, FNIP1, FNIP2, FNTA, FNTB, FOCAD, FOS, FOSB, FOSL1, FOSL2,
FOXA1, FOXA2, FOXA3, FOXB1, FOXB2, FOXC1, FOXC2, FOXD1, FOXD2, FOXD3, FOXE1, FOXE3, FOXF1, FOXF2, FOXG1, FOXH1, FOXI2, FOXI3, FOXJ1, FOXJ2, FOXJ3, FOXK1, FOXK2, FOXL1, FOXL2,
FOXL2NB, FOXM1, FOXN2, FOXN3, FOXN4, FOXO1, FOXO3, FOXO4, FOXP1, FOXP2, FOXP4, FOXQ1, FOXRED1, FOXRED2, FPGS, FPGT, FPGT-TNNI3K, FRA10AC1, FRAS1, FRAT1, FRAT2, FREM1, FREM2, FREM3, FREY1,
FRG1, FRMD3, FRMD4B, FRMD5, FRMD6-AS1, FRMD8, FRMPD1, FRMPD4, FRRS1, FRRS1L, FRS2, FRS3, FRY, FRYL, FRZB, FSAF1, FSCN1, FSD1, FSD1L, FSIP1, FSIP2, FST, FSTL1, FSTL4, FSTL5,
FTCDNL1, FTH1, FTL, FTO, FTSJ1, FTSJ3, FTX, FUBP1, FUBP3, FUCA1, FUCA2, FUNDC1, FUNDC2, FURIN, FUS, FUT2, FUT4, FUT9, FUZ, FXN, FXR1, FXR2, FXYD3, FXYD5, FXYD6,
FXYD6-FXYD2, FXYD7, FYCO1, FYN, FYTTD1, FZD1, FZD10, FZD2, FZD3, FZD4, FZD5, FZD6, FZD7, FZD8, FZD9, FZR1, G0S2, G2E3, G3BP1, G3BP2, G6PC3, G6PD, GAA, GAB1, GAB2,
GAB3, GABARAP, GABARAPL1, GABARAPL2, GABBR2, GABPA, GABPB1, GABPB1-IT1, GABPB2, GABRA1, GABRA2, GABRA3, GABRA4, GABRA5, GABRB1, GABRB2, GABRB3, GABRD, GABRG1, GABRG2, GABRG3, GABRQ, GAD1, GAD2, GADD45A,
GADD45B, GADD45G, GADD45GIP1, GADL1, GAK, GAL, GAL3ST3, GAL3ST4, GALC, GALE, GALK1, GALK2, GALM, GALNS, GALNT10, GALNT11, GALNT12, GALNT13, GALNT14, GALNT16, GALNT18, GALNT2, GALNT3, GALNT4, GALNT5,
GALNT6, GALNT7, GALNT9, GALNTL6, GALR1, GALR2, GALR3, GALT, GAMT, GAN, GANAB, GANC, GAP43, GAPDH, GAPVD1, GAR1, GAREM1, GAREM2, GARIN5A, GARRE1, GARS1, GART, GAS1, GAS2, GAS2L1,
GAS2L3, GAS5, GAS6, GAS7, GASK1A, GATA3, GATA4, GATA5, GATA6, GATAD1, GATAD2A, GATAD2B, GATB, GATC, GATD1, GATD3, GATM, GBA1, GBA1LP, GBA2, GBE1, GBF1, GBGT1, GBX1, GBX2,
GCA, GCAT, GCC1, GCC2, GCDH, GCFC2, GCH1, GCHFR, GCKR, GCLC, GCLM, GCM2, GCN1, GCNT2, GCOM1, GCSH, GDAP1, GDAP1L1, GDAP2, GDE1, GDF1, GDF10, GDF11, GDF6, GDF7,
GDF9, GDI1, GDI2, GDNF, GDPD1, GDPD2, GDPD3, GDPD5, GDPGP1, GEM, GEMIN2, GEMIN4, GEMIN5, GEMIN6, GEMIN7, GEMIN8, GEMIN8P4, GEN1, GET3, GET4, GFER, GFI1, GFI1B, GFM1, GFM2,
GFOD1, GFOD2, GFPT1, GFPT2, GFRA1, GFRA2, GFRA3, GFRA4, GGA1, GGA2, GGA3, GGACT, GGCT, GGCX, GGH, GGN, GGNBP2, GGPS1, GGT7, GGTA1P, GH1, GH2, GHDC, GHITM, GHR,
GHSR, GID4, GID8, GIGYF2, GIMAP4, GIMAP5, GIN1, GINM1, GINS1, GINS2, GINS3, GINS4, GIPC1, GIPC2, GIPC3, GIPR, GIT1, GIT2, GJA1, GJA10, GJA3, GJB2, GJB3, GJB6, GJB7,
GJC1, GJD2, GJD3, GK, GK5, GKAP1, GLA, GLB1, GLB1L, GLB1L2, GLB1L3, GLCCI1, GLCE, GLDC, GLDN, GLE1, GLG1, GLI1, GLI3, GLI4, GLIPR1L1, GLIPR2, GLIS2, GLIS3, GLMN,
GLMP, GLO1, GLOD4, GLOD5, GLP1R, GLRA1, GLRA2, GLRA3, GLRA4, GLRB, GLRX, GLRX2, GLRX3, GLRX5, GLS, GLS2, GLT8D1, GLTP, GLTPD2, GLUD1, GLUL, GLYATL1, GLYCTK, GLYR1, GM2A,
GMCL1, GMDS, GMEB1, GMEB2, GMFB, GMIP, GMNC, GMNN, GMPPA, GMPPB, GMPR, GMPR2, GMPS, GNA11, GNA12, GNA13, GNA14, GNAI1, GNAI2, GNAI3, GNAL, GNAO1, GNAO1-AS1, GNAQ, GNAS,
GNAS-AS1, GNAT1, GNAZ, GNB1, GNB1L, GNB2, GNB3, GNB4, GNG10, GNG11, GNG12, GNG13, GNG2, GNG3, GNG4, GNG5, GNG7, GNG8, GNL2, GNL3, GNL3L, GNMT, GNPAT, GNPDA1, GNPDA2,
GNPNAT1, GNPTAB, GNPTG, GNRHR2, GNS, GOLGA1, GOLGA2, GOLGA4, GOLGA5, GOLGA7, GOLGA7B, GOLGA8A, GOLGA8B, GOLGB1, GOLIM4, GOLM1, GOLM2, GOLPH3, GOLPH3L, GOLT1A, GOLT1B, GON4L, GON7, GOPC, GORAB,
GORASP1, GORASP2, GOSR1, GOSR2, GOT1, GOT1L1, GOT2, GP1BB, GP5, GPAA1, GPALPP1, GPAM, GPAT3, GPAT4, GPATCH1, GPATCH11, GPATCH2, GPATCH2L, GPATCH3, GPATCH4, GPATCH8, GPBAR1, GPBP1, GPBP1L1, GPC1,
GPC2, GPC3, GPC4, GPC5, GPC6, GPCPD1, GPD1, GPD1L, GPD2, GPER1, GPHA2, GPHN, GPHRA, GPHRB, GPI, GPKOW, GPM6A, GPM6B, GPN1, GPN2, GPN3, GPR101, GPR107, GPR108, GPR12,
GPR135, GPR137, GPR137B, GPR137C, GPR139, GPR143, GPR146, GPR148, GPR149, GPR150, GPR153, GPR155, GPR157, GPR158, GPR160, GPR161, GPR162, GPR173, GPR176, GPR180, GPR19, GPR20, GPR26, GPR27, GPR3,
GPR37, GPR37L1, GPR39, GPR4, GPR50, GPR6, GPR61, GPR62, GPR63, GPR68, GPR75, GPR75-ASB3, GPR78, GPR83, GPR85, GPR88, GPRASP1, GPRASP2, GPRASP3, GPRC5A, GPRC5B, GPRC5C, GPRIN1, GPRIN2, GPRIN3,
GPS1, GPS2, GPSM1, GPSM2, GPT, GPT2, GPX1, GPX3, GPX4, GPX7, GPX8, GRAMD1A, GRAMD1C, GRAMD2A, GRAMD4, GRB10, GRB14, GRB2, GRB7, GREB1, GREB1L, GREM1, GRHL1, GRHL2, GRHL3,
GRHPR, GRIA1, GRIA2, GRIA3, GRIA4, GRID1, GRID2, GRIK1, GRIK2, GRIK3, GRIK4, GRIN1, GRIN2A, GRIN2B, GRIN2C, GRIN2D, GRIN3A, GRIN3B, GRINA, GRIPAP1, GRK2, GRK3, GRK4, GRK5, GRK6,
GRM1, GRM2, GRM3, GRM4, GRM5, GRM6, GRM7, GRM8, GRN, GRP, GRPEL1, GRPEL2, GRPR, GRSF1, GRTP1, GRWD1, GSAP, GSC, GSC2, GSDMD, GSDME, GSE1, GSG1L, GSK3A, GSK3B,
GSN, GSPT1, GSPT2, GSR, GSS, GSTA4, GSTCD, GSTK1, GSTM1, GSTM2, GSTM3, GSTM4, GSTO1, GSTO2, GSTP1, GSTT1, GSTZ1, GSX1, GSX2, GTF2A1, GTF2A2, GTF2B, GTF2E1, GTF2E2, GTF2F1,
GTF2F2, GTF2H1, GTF2H2C, GTF2H2C_2, GTF2H3, GTF2H5, GTF2I, GTF2IRD1, GTF2IRD2B, GTF3A, GTF3C1, GTF3C2, GTF3C3, GTF3C4, GTF3C5, GTF3C6, GTPBP1, GTPBP10, GTPBP2, GTPBP3, GTPBP4, GTPBP8, GTSE1, GTSE1-DT, GUCD1,
GUCY1A1, GUCY1A2, GUCY1B1, GUF1, GUK1, GULP1, GUSB, GUSBP1, GUSBP11, GXYLT1, GXYLT2, GYG1, GYG2, GYPC, GYS1, H1-0, H1-1, H1-10, H1-10-AS1, H1-2, H1-3, H1-4, H1-5, H19, H2AC11,
H2AC12, H2AC13, H2AC15, H2AC16, H2AC17, H2AC18, H2AC19, H2AC20, H2AC21, H2AC25, H2AC4, H2AC6, H2AC7, H2AC8, H2AJ, H2AX, H2AZ1, H2AZ2, H2BC10, H2BC11, H2BC12, H2BC13, H2BC15, H2BC17, H2BC18,
H2BC20P, H2BC21, H2BC26, H2BC4, H2BC5, H2BC6, H2BC7, H2BC8, H2BC9, H3-3A, H3-3B, H3C1, H3C10, H3C11, H3C12, H3C13, H3C2, H3C4, H3C6, H3C7, H3C8, H3P6, H4C1, H4C11, H4C12,
H4C13, H4C16, H4C2, H4C3, H4C4, H4C5, H4C6, H4C8, H4C9, H6PD, HAAO, HABP4, HACD1, HACD2, HACD3, HACD4, HACE1, HACL1, HACL2, HADH, HADHA, HADHB, HAGH, HAGHL, HAND1,
HAND2, HAND2-AS1, HAP1, HAPLN1, HAPLN3, HAPLN4, HAPSTR1, HAR1A, HAR1B, HARS1, HARS2, HAS2, HAS2-AS1, HAS3, HASPIN, HAT1, HAUS1, HAUS2, HAUS3, HAUS4, HAUS5, HAUS6, HAUS7, HAUS8, HAX1,
HBA2, HBEGF, HBM, HBP1, HBQ1, HBS1L, HCCS, HCFC1, HCFC1R1, HCFC2, HCG11, HCG18, HCG25, HCG4, HCK, HCN1, HCN2, HCN3, HCN4, HCRT, HCRTR1, HCRTR2, HCST, HDAC1, HDAC10,
HDAC11, HDAC2, HDAC3, HDAC4, HDAC5, HDAC6, HDAC7, HDAC8, HDAC9, HDDC2, HDDC3, HDGF, HDGFL2, HDGFL3, HDHD2, HDHD3, HDHD5-AS1, HDIP1, HDLBP, HEATR1, HEATR3, HEATR5A, HEATR5B, HEATR6, HEBP1,
HEBP2, HECA, HECTD1, HECTD2, HECTD3, HECTD4, HECW1, HECW2, HEG1, HELB, HELLS, HELQ, HELT, HELZ, HELZ2, HEMK1, HEMK2, HENMT1, HEPH, HERC1, HERC3, HERC4, HERC5, HERC6, HERPUD1,
HERPUD2, HES1, HES2, HES3, HES4, HES5, HES6, HES7, HESX1, HEXA, HEXA-AS1, HEXB, HEXD, HEXIM1, HEXIM2, HEY1, HEY2, HEYL, HFE, HFM1, HGFAC, HGS, HGSNAT, HHAT, HHATL,
HHEX, HHIP, HHIPL1, HIBADH, HIBCH, HIC1, HID1, HIF1A, HIF1AN, HIF3A, HIGD1A, HIGD2A, HIGD2B, HIKESHI, HILPDA, HINFP, HINT1, HINT2, HINT3, HIP1, HIP1R, HIPK1, HIPK2, HIPK3, HIRA,
HIRIP3, HIVEP1, HIVEP2, HIVEP3, HJURP, HLA-DRB6, HLA-E, HLA-H, HLA-L, HLCS, HLF, HLTF, HLX, HM13, HMBOX1, HMBS, HMCES, HMCN1, HMG20A, HMG20B, HMGA1, HMGA2, HMGB1, HMGB2, HMGB3,
HMGCL, HMGCLL1, HMGCR, HMGCS1, HMGN1, HMGN2, HMGN3, HMGN4, HMGN5, HMGXB3, HMGXB4, HMMR, HMOX1, HMOX2, HMSD, HMX2, HMX3, HNF1A, HNF1A-AS1, HNF1B, HNRNPA0, HNRNPA1, HNRNPA1L2, HNRNPA1P10, HNRNPA2B1,
HNRNPA3, HNRNPAB, HNRNPC, HNRNPD, HNRNPDL, HNRNPF, HNRNPH1, HNRNPH2, HNRNPH3, HNRNPK, HNRNPL, HNRNPLL, HNRNPM, HNRNPR, HNRNPU, HNRNPUL1, HNRNPUL2, HNRNPUL2-BSCL2, HOATZ, HOGA1, HOMER1, HOMER2, HOMER3, HOMEZ, HOOK1,
HOOK2, HOOK3, HORMAD2, HOTAIRM1, HOTTIP, HOXA1, HOXA10, HOXA10-HOXA9, HOXA11, HOXA13, HOXA4, HOXA5, HOXA9, HOXB1, HOXB5, HOXB9, HOXC10, HOXC12, HOXC13, HOXD1, HOXD10, HOXD11, HOXD13, HOXD8, HP1BP3,
HPCA, HPCAL1, HPCAL4, HPD, HPDL, HPF1, HPGD, HPN, HPRT1, HPS1, HPS3, HPS4, HPS5, HPS6, HPSE, HPSE2, HPX, HR, HRAS, HRH2, HRH3, HRK, HROB, HS1BP3, HS2ST1,
HS3ST1, HS3ST2, HS3ST3A1, HS3ST3B1, HS3ST4, HS3ST6, HS6ST1, HS6ST3, HSBP1, HSBP1L1, HSCB, HSD11B1L, HSD11B2, HSD17B10, HSD17B11, HSD17B12, HSD17B14, HSD17B4, HSD17B7, HSD3B7, HSDL1, HSDL2, HSF1, HSF2, HSF2BP,
HSF4, HSP90AA1, HSP90AB1, HSP90B1, HSPA12A, HSPA13, HSPA14, HSPA1L, HSPA2, HSPA4, HSPA4L, HSPA5, HSPA6, HSPA8, HSPA9, HSPB1, HSPB6, HSPB7, HSPB8, HSPB9, HSPBAP1, HSPBP1, HSPD1, HSPE1, HSPE1-MOB4,
HSPG2, HSPH1, HTATIP2, HTATSF1, HTR1A, HTR1B, HTR1E, HTR2C, HTR3A, HTR5A, HTR6, HTR7, HTR7P1, HTRA1, HTRA2, HTRA3, HTRA4, HTT, HTT-AS, HUNK, HUS1, HUWE1, HVCN1, HYAL2, HYAL3,
HYCC1, HYCC2, HYDIN, HYI, HYKK, HYMAI, HYOU1, HYPK, IAH1, IARS1, IARS2, IBA57, IBTK, ICA1, ICA1L, ICAM1, ICAM4, ICAM5, ICE1, ICE2, ICMT, ICOSLG, ID1, ID2, ID3,
ID4, IDE, IDH1, IDH2, IDH3A, IDH3B, IDH3G, IDI1, IDNK, IDS, IDUA, IER2, IER3, IER3IP1, IER5, IER5L, IFFO1, IFFO2, IFI27L1, IFI27L2, IFI30, IFI35, IFI6, IFIH1, IFIT5,
IFITM1, IFITM2, IFITM3, IFNAR1, IFNAR2, IFNGR1, IFNGR2, IFNLR1, IFRD2, IFT122, IFT140, IFT172, IFT20, IFT22, IFT25, IFT27, IFT38, IFT43, IFT46, IFT52, IFT57, IFT74, IFT80, IFT81, IFT88,
IFTAP, IGBP1, IGDCC3, IGDCC4, IGF1R, IGF2BP1, IGF2BP2, IGF2BP3, IGF2R, IGFBP1, IGFBP2, IGFBP3, IGFBP4, IGFBP5, IGFBP6, IGFBP7, IGFBPL1, IGFLR1, IGHMBP2, IGLON5, IGSF1, IGSF21, IGSF22, IGSF3, IGSF8,
IGSF9, IGSF9B, IHH, IK, IKBIP, IKBKB, IKBKE, IKZF1, IKZF2, IKZF3, IKZF4, IKZF5, IL10RA, IL10RB, IL11, IL11RA, IL12A, IL12B, IL12RB2, IL13, IL13RA1, IL15, IL15RA, IL17C, IL17D,
IL17RA, IL17RB, IL17RC, IL17RD, IL1RAP, IL1RAPL1, IL1RAPL2, IL20, IL20RA, IL21R, IL27, IL27RA, IL4I1, IL4R, IL5RA, IL6, IL6R, IL6ST, IL7, ILDR1, ILDR2, ILF2, ILF3, ILK, ILKAP,
ILRUN, IMMP1L, IMMP2L, IMMT, IMP3, IMP4, IMPA1, IMPA2, IMPACT, IMPDH1, IMPDH2, INA, INAFM1, INAVA, INCA1, INCENP, INF2, ING1, ING2, ING3, ING4, ING5, INHA, INHBB, INHBE,
INIP, INKA1, INKA2, INO80, INO80B, INO80B-WBP1, INO80C, INO80D, INO80E, INPP1, INPP4A, INPP4B, INPP5A, INPP5B, INPP5D, INPP5E, INPP5F, INPP5J, INPP5K, INPPL1, INSIG1, INSIG2, INSM1, INSM2, INSR,
INSRR, INSYN1, INSYN2A, INSYN2B, INTS1, INTS10, INTS11, INTS12, INTS13, INTS15, INTS2, INTS3, INTS4, INTS5, INTS6, INTS6L, INTS7, INTS8, INTS9, INTU, INVS, IP6K1, IP6K2, IP6K3, IPMK
